MP:0008029 abnormal paraxial mesoderm morphology
Mus musculus, Enrichr library MGI Mammalian Phenotype 2017

Set type: genes associated with a phenotype

Genes (19):
- Adam10 (a disintegrin and metallopeptidase domain 10)
- Dact1 (dishevelled-binding antagonist of beta-catenin 1)
- Dll1 (delta like canonical Notch ligand 1)
- Foxa2 (forkhead box A2)
- G6pdx (glucose-6-phosphate dehydrogenase X-linked)
- Hira (histone cell cycle regulator)
- Kat2a (K(lysine) acetyltransferase 2A)
- Kmt2a (lysine (K)-specific methyltransferase 2A)
- Lrp6 (low density lipoprotein receptor-related protein 6)
- Mesp1 (mesoderm posterior 1)
- Mesp2 (mesoderm posterior 2)
- Mib1 (MIB E3 ubiquitin protein ligase 1)
- Nckap1 (NCK-associated protein 1)
- Rtel1 (regulator of telomere elongation helicase 1)
- Ski (ski proto-oncogene)
- Supt20 (SPT20 SAGA complex component)
- Tbx6 (T-box 6)
- THUMPD3-AS1
- Zfp568 (zinc finger protein 568)
